# oncostatin-M receptor binding

Organism: Sus scrofa
Source: Gene Ontology annotations
Aspect: molecular function
Evidence codes: IEA electronic annotation

Binding to an oncostatin-M receptor.

Genes annotated directly (1):
- OSM (oncostatin M): enables, IEA

Identifier: GO:0005147
Parent terms: is a cytokine receptor binding
